# germ cell proliferation

Organism: Danio rerio
Source: ZFIN single-gene phenotypes, by affected structure or process
Aspect: biological process

The multiplication or reproduction of germ cells, reproductive cells in multicellular organisms, resulting in the expansion of a cell population.

Genes whose perturbation gives this phenotype (1):
- ar (androgen receptor): (decreased occurrence) ar<ihb1225/ihb1225> (AB) ZDB-PUB-180601-5

Identifier: GO:0036093
Parent terms: is a cell population proliferation; part of gamete generation
